cysteine-type endopeptidase inhibitor activity
Rattus norvegicus, Gene Ontology annotations

Binds to and stops, prevents or reduces the activity of a cysteine-type endopeptidase.

Identifier: GO:0004869
Parent terms: is a endopeptidase inhibitor activity
Child terms with annotated genes: calcium-dependent cysteine-type endopeptidase inhibitor activity (2)
Aspect: molecular function
Evidence codes: IBA biological aspect of ancestor; IDA direct assay; IEA electronic annotation; IMP mutant phenotype; ISO sequence orthology; TAS traceable author statement

Genes annotated directly (8):
- Csn2 (casein beta): enables, IBA; ISO
- Kng2 (kininogen 2): enables, IDA PMID:3356189; IEA; IBA
- Naip6 (NLR family, apoptosis inhibitory protein 6): enables, IBA
- Cst3 (cystatin C): enables, TAS PMID:16140167; TAS PMID:2689174; IEA; IBA; 1 more
- Cyss (cystatin S): enables, TAS PMID:1537554; IDA PMID:7575236; IEA; IBA; 1 more
- Naip5 (NLR family, apoptosis inhibitory protein 5): enables, IBA
- Pttg1 (PTTG1 regulator of sister chromatid separation, securin): enables, IBA; IEA; ISO
- Nol3 (nucleolar protein 3): enables, IMP PMID:16639714

Genes annotated directly: enables, IEA (18):
- AABR07034632.1
- Ahsg (alpha-2-HS-glycoprotein)
- Cst11 (cystatin 11)
- Cst12 (cystatin 12)
- Cst13 (cystatin 13)
- Cst6 (cystatin E/M)
- Cst8 (cystatin 8)
- Cst9l (cystatin 9-like)
- Cstdc1 (cystatin domain containing 1)
- Cstdc2 (cystatin domain containing 2)
- Cstl1 (cystatin-like 1)
- Fetub (fetuin B)
- Hrg (histidine-rich glycoprotein)
- Hrgl1 (histidine-rich glycoprotein like 1)
- LOC120095659 (stefin-2-like)
- Stfa2 (stefin A2)
- Stfa2l3 (stefin A2-like 3)
- Stfa3l1 (stefin A3-like 1)

Genes annotated directly: enables, IEA; IBA (10):
- Andpro (androgen regulated protein)
- Csta3 (cystatin A family member 3)
- Cstdc4 (cystatin domain containing 4)
- Cyssl1 (cystatin S like 1)
- Kng2l1 (kininogen 2-like 1)
- Ngp (neutrophilic granule protein)
- P22k15 (cystatin related protein 2)
- Stfa2l1 (stefin A2-like 1)
- Stfa2l2 (stefin A2-like 2)
- Stfa3 (stefin A3)

Genes annotated directly: enables, IEA; ISO (5):
- Birc6 (baculoviral IAP repeat-containing 6)
- Csta (cystatin A)
- Serpinb13 (serpin family B member 13)
- Snca (synuclein alpha)
- Spock1 (sparc/osteonectin, cwcv and kazal like domains proteoglycan 1)

Genes annotated directly: enables, ISO (4):
Arrb1, Ltf, Serpinb3, Xiap

Genes annotated directly: enables, IEA; IBA; ISO (4):
- Cst5 (cystatin D)
- Cst7 (cystatin F)
- Cstb (cystatin B)
- Kng1 (kininogen 1)

Further genes annotated to more specific terms (2):
- Cast (calpastatin)
- Capn2 (calpain 2)
